Organism: Homo sapiens
Source: Harmonizome dataset HMDB Metabolites of Enzymes
Set type: metabolite
Association: protein-metabolite associations by manual literature curation
Measurement: association by literature curation

Genes (34):
APOA1, APOA4, APOA5, APOB, APOC3, APOE, CD36, CEL, CES1, CETP, CPT1A, CPT1B, CPT2, DGAT1, DGAT2, LIPA, LIPC, LIPE, LIPF, LIPG, LPL, MGLL, MOGAT1, MOGAT2, MOGAT3,
MTTP, P4HB, PLB1, PNLIP, PNLIPRP1, PNLIPRP2, PNPLA3, PNPLA4, SLC27A1

Gene list: TG(22:4(7Z,10Z,13Z,16Z)/20:3(5Z,8Z,11Z)/22:6(4Z,7Z,10Z,13Z,16Z,19Z))
Link: http://www.hmdb.ca/metabolites/HMDB54755
